Set: emotion
Species: Homo sapiens
Database: Harmonizome dataset GeneRIF Biological Term Annotations
Set type: biological term
Association: gene-biological term associations from literature-supported statements describing functions of genes
Measurement: association by literature curation

Genes (22):
- AKAP5 (A-kinase anchoring protein 5)
- BCL2 (BCL2 apoptosis regulator)
- CACNA1C (calcium voltage-gated channel subunit alpha1 C)
- CHRNA4 (cholinergic receptor nicotinic alpha 4 subunit)
- COMT (catechol-O-methyltransferase)
- CRHR1 (corticotropin releasing hormone receptor 1)
- HCRT (hypocretin neuropeptide precursor)
- HTR2A (5-hydroxytryptamine receptor 2A)
- HTR3A (5-hydroxytryptamine receptor 3A)
- KCNJ11 (potassium inwardly rectifying channel subfamily J member 11)
- MAOA (monoamine oxidase A)
- MET (MET proto-oncogene, receptor tyrosine kinase)
- NRG1 (neuregulin 1)
- OXT (oxytocin/neurophysin I prepropeptide)
- OXTR (oxytocin receptor)
- PCLO (piccolo presynaptic cytomatrix protein)
- PDE5A (phosphodiesterase 5A)
- POMC (proopiomelanocortin)
- SLC45A2 (solute carrier family 45 member 2)
- SLC6A4 (solute carrier family 6 member 4)
- TOMM40 (translocase of outer mitochondrial membrane 40)
- TPH2 (tryptophan hydroxylase 2)
